Organism: Homo sapiens
Source: miEAA, GO Annotations indirect mature

microRNAs (223):
hsa-let-7c-3p, hsa-miR-1-3p, hsa-miR-101-3p, hsa-miR-103a-3p, hsa-miR-105-5p, hsa-miR-10a-5p, hsa-miR-122-5p, hsa-miR-1237-3p, hsa-miR-1238-3p, hsa-miR-124-3p, hsa-miR-1243, hsa-miR-1246, hsa-miR-1248, hsa-miR-1249-5p, hsa-miR-1250-3p, hsa-miR-1251-3p, hsa-miR-1252-5p, hsa-miR-1277-5p, hsa-miR-128-1-5p, hsa-miR-128-3p, hsa-miR-129-1-3p, hsa-miR-129-2-3p, hsa-miR-130a-5p, hsa-miR-130b-5p, hsa-miR-132-3p,
hsa-miR-132-5p, hsa-miR-1324, hsa-miR-135a-5p, hsa-miR-139-3p, hsa-miR-141-3p, hsa-miR-144-3p, hsa-miR-1470, hsa-miR-148b-3p, hsa-miR-149-3p, hsa-miR-153-5p, hsa-miR-1537-3p, hsa-miR-154-3p, hsa-miR-154-5p, hsa-miR-155-5p, hsa-miR-15a-5p, hsa-miR-15b-3p, hsa-miR-15b-5p, hsa-miR-16-5p, hsa-miR-181a-5p, hsa-miR-183-3p, hsa-miR-186-5p, hsa-miR-190a-3p, hsa-miR-192-5p, hsa-miR-195-5p, hsa-miR-200a-3p,
hsa-miR-200b-3p, hsa-miR-200c-3p, hsa-miR-203b-5p, hsa-miR-204-5p, hsa-miR-21-5p, hsa-miR-215-5p, hsa-miR-218-5p, hsa-miR-223-5p, hsa-miR-224-3p, hsa-miR-23a-3p, hsa-miR-23b-3p, hsa-miR-23c, hsa-miR-2681-3p, hsa-miR-26a-5p, hsa-miR-26b-5p, hsa-miR-30a-5p, hsa-miR-31-3p, hsa-miR-31-5p, hsa-miR-3150b-3p, hsa-miR-3154, hsa-miR-3158-3p, hsa-miR-3163, hsa-miR-3179, hsa-miR-3180-5p, hsa-miR-3201,
hsa-miR-323a-3p, hsa-miR-329-3p, hsa-miR-335-5p, hsa-miR-339-5p, hsa-miR-33a-3p, hsa-miR-340-5p, hsa-miR-362-3p, hsa-miR-3654, hsa-miR-3688-5p, hsa-miR-3689d, hsa-miR-372-5p, hsa-miR-374a-5p, hsa-miR-374b-3p, hsa-miR-378a-3p, hsa-miR-382-3p, hsa-miR-3913-3p, hsa-miR-3924, hsa-miR-3941, hsa-miR-424-5p, hsa-miR-429, hsa-miR-4307, hsa-miR-4427, hsa-miR-4434, hsa-miR-4446-3p, hsa-miR-4452,
hsa-miR-4469, hsa-miR-4510, hsa-miR-4516, hsa-miR-4524a-5p, hsa-miR-4524b-5p, hsa-miR-4635, hsa-miR-4641, hsa-miR-4666b, hsa-miR-4667-3p, hsa-miR-4680-3p, hsa-miR-4685-5p, hsa-miR-4688, hsa-miR-4689, hsa-miR-4705, hsa-miR-4710, hsa-miR-4711-3p, hsa-miR-4716-3p, hsa-miR-4723-5p, hsa-miR-4728-5p, hsa-miR-4753-3p, hsa-miR-4762-3p, hsa-miR-4768-5p, hsa-miR-4784, hsa-miR-4791, hsa-miR-4797-5p,
hsa-miR-487b-3p, hsa-miR-491-5p, hsa-miR-497-5p, hsa-miR-5002-3p, hsa-miR-5003-3p, hsa-miR-501-3p, hsa-miR-5011-3p, hsa-miR-5011-5p, hsa-miR-502-3p, hsa-miR-503-5p, hsa-miR-5088-5p, hsa-miR-5093, hsa-miR-511-3p, hsa-miR-516a-3p, hsa-miR-5187-3p, hsa-miR-5189-5p, hsa-miR-520a-5p, hsa-miR-522-3p, hsa-miR-525-5p, hsa-miR-526b-5p, hsa-miR-550b-3p, hsa-miR-5580-3p, hsa-miR-5583-3p, hsa-miR-5698, hsa-miR-5703,
hsa-miR-572, hsa-miR-574-5p, hsa-miR-578, hsa-miR-603, hsa-miR-6083, hsa-miR-6124, hsa-miR-6127, hsa-miR-6128, hsa-miR-6129, hsa-miR-6130, hsa-miR-6133, hsa-miR-6134, hsa-miR-615-5p, hsa-miR-624-3p, hsa-miR-627-3p, hsa-miR-646, hsa-miR-6501-3p, hsa-miR-6504-3p, hsa-miR-6507-5p, hsa-miR-651-3p, hsa-miR-664a-3p, hsa-miR-670-3p, hsa-miR-6718-5p, hsa-miR-6731-5p, hsa-miR-6743-5p,
hsa-miR-6758-3p, hsa-miR-6760-5p, hsa-miR-6770-5p, hsa-miR-6785-5p, hsa-miR-6793-3p, hsa-miR-6794-5p, hsa-miR-6797-5p, hsa-miR-6798-5p, hsa-miR-6809-3p, hsa-miR-6817-3p, hsa-miR-6825-5p, hsa-miR-6831-3p, hsa-miR-6833-3p, hsa-miR-6837-5p, hsa-miR-6838-5p, hsa-miR-6843-3p, hsa-miR-6848-3p, hsa-miR-6851-5p, hsa-miR-6858-5p, hsa-miR-6867-5p, hsa-miR-6870-5p, hsa-miR-6873-3p, hsa-miR-6883-5p, hsa-miR-6886-3p, hsa-miR-6890-5p,
hsa-miR-7-1-3p, hsa-miR-7-2-3p, hsa-miR-7106-5p, hsa-miR-7109-3p, hsa-miR-7110-3p, hsa-miR-7111-5p, hsa-miR-7113-3p, hsa-miR-7113-5p, hsa-miR-7155-3p, hsa-miR-744-5p, hsa-miR-765, hsa-miR-7704, hsa-miR-7853-5p, hsa-miR-7855-5p, hsa-miR-8066, hsa-miR-8076, hsa-miR-8085, hsa-miR-8485, hsa-miR-885-3p, hsa-miR-891a-3p, hsa-miR-891b, hsa-miR-92a-3p, hsa-miR-942-5p

microRNA set: presynapse assembly (GO:0099054)
